# UTP-monosaccharide-1-phosphate uridylyltransferase activity

Organism: Homo sapiens
Source: Gene Ontology annotations
Aspect: molecular function
Evidence codes: IEA electronic annotation

Catalysis of the reaction: UTP + a monosaccharide 1-phosphate = diphosphate + UDP-monosaccharide.

Genes annotated directly (1):
- UGP2 (UDP-glucose pyrophosphorylase 2): enables, IEA

Identifier: GO:0051748
Synonyms: UDP-monosaccharide diphosphorylase activity; UDP-monosaccharide pyrophosphorylase activity
Parent terms: is a uridylyltransferase activity
Child terms with annotated genes: UTP:glucose-1-phosphate uridylyltransferase activity (1)
